Organism: Gallus gallus
Source: Gene Ontology annotations
Aspect: biological process
Evidence codes: ISS sequence or structural similarity

Genes annotated directly (1):
- SYK (spleen associated tyrosine kinase): involved in, ISS

Further genes annotated to more specific terms (1):
ITGB2

GO term: regulation of neutrophil degranulation
Any process that modulates the frequency, rate, or extent of neutrophil degranulation.
Identifier: GO:0043313
Synonyms: regulation of neutrophil granule exocytosis
Parent terms: is a regulation of myeloid leukocyte mediated immunity; is a regulation of leukocyte degranulation; is a regulation of immune response
Regulates: regulates neutrophil degranulation
Child terms with annotated genes: positive regulation of neutrophil degranulation (1)
